MRPL35 (Saccharomyces cerevisiae): relations recorded in curated interaction databases

MRPL35 interacts with ACO1 (IntAct) [PMID 22034500]; ADH2 (IntAct) [PMID 22034500]; ADH3 (IntAct) [PMID 22034500]; BAT1 (IntAct) [PMID 22034500]; BAT2 (IntAct) [PMID 22034500]; CCR4 (BioGRID) [PMID 29158339]; COX20 (BioGRID) [PMID 27550809]; ENO1 (IntAct) [PMID 22034500]; FAS1 (IntAct) [PMID 16429126]; HEM1 (IntAct) [PMID 22034500]; IDH1 (IntAct) [PMID 22034500]; IDH2 (IntAct) [PMID 22034500]; LEU1 (IntAct) [PMID 22034500]; MDH1 (IntAct) [PMID 22034500]; MRM1 (IntAct) [PMID 16429126, 22034500]; MRP1 (IntAct) [PMID 22034500]; MRPL1 (IntAct) [PMID 16429126]; MRPL10 (IntAct/BioGRID) [PMID 11805826, 16429126, 24675956]; MRPL13 (IntAct) [PMID 16429126, 24675956]; MRPL15 (IntAct/BioGRID) [PMID 16429126, 16554755, 22034500, 24675956]; MRPL16 (IntAct/BioGRID) [PMID 11805826, 16429126, 24675956]; MRPL17 (IntAct/BioGRID) [PMID 16429126, 16554755, 22034500, 24675956]; MRPL19 (IntAct/BioGRID) [PMID 11805826, 16429126]; MRPL20 (IntAct) [PMID 16429126, 24675956]; MRPL22 (IntAct) [PMID 16429126, 24675956].
MRPL35 interacts with MRPL23 (IntAct) [PMID 16429126, 22034500, 24675956]; MRPL24 (IntAct) [PMID 16429126, 24675956]; MRPL27 (IntAct) [PMID 16429126, 24675956]; MRPL28 (IntAct/BioGRID) [PMID 16429126, 16554755, 22034500, 24675956]; MRPL3 (IntAct) [PMID 16429126, 22034500, 24675956]; MRPL32 (IntAct/BioGRID) [PMID 16554755, 24675956]; MRPL33 (IntAct) [PMID 24675956]; MRPL36 (IntAct) [PMID 16429126, 24675956]; MRPL38 (IntAct) [PMID 24675956]; MRPL39 (IntAct) [PMID 16429126, 24675956]; MRPL4 (IntAct) [PMID 16429126, 24675956]; MRPL40 (IntAct) [PMID 24675956]; MRPL44 (IntAct) [PMID 16429126]; MRPL49 (IntAct) [PMID 22034500, 24675956]; MRPL50 (IntAct) [PMID 24675956]; MRPL51 (IntAct) [PMID 16429126, 22034500, 24675956]; MRPL9 (IntAct/BioGRID) [PMID 11805826, 16429126, 24675956]; MRPS35 (IntAct) [PMID 22034500]; MRPS9 (IntAct) [PMID 22034500]; ORC1 (BioGRID) [PMID 20595233]; PGK1 (IntAct) [PMID 22034500]; PWP1 (IntAct) [PMID 16429126]; RPL13A (IntAct) [PMID 22034500]; RPL32 (IntAct) [PMID 22034500]; RPS5 (IntAct) [PMID 22034500].
MRPL35 interacts with RRP12 (IntAct) [PMID 16429126]; SDH1 (IntAct) [PMID 22034500]; SHQ1 (IntAct) [PMID 16429126]; SSA2 (IntAct) [PMID 16429126, 19536198, 22034500]; TIF1 (IntAct) [PMID 22034500]; TPI1 (IntAct) [PMID 22034500]; TPS2 (IntAct) [PMID 16429126]; TYW1 (IntAct) [PMID 16429126]; UTP20 (IntAct) [PMID 16429126]; XRN1 (IntAct) [PMID 16429126].
MRPL35 is in a complex with MRPL1 (IntAct) [PMID 14681455, 25609543, 28154081]; MRPL10 (IntAct) [PMID 14681455, 25609543, 28154081]; MRPL11 (IntAct) [PMID 14681455, 25609543, 28154081]; MRPL13 (IntAct) [PMID 14681455, 25609543, 28154081]; MRPL15 (IntAct) [PMID 14681455, 25609543, 28154081]; MRPL16 (IntAct) [PMID 14681455, 25609543, 28154081]; MRPL17 (IntAct) [PMID 14681455, 25609543, 28154081]; MRPL19 (IntAct) [PMID 14681455, 25609543, 28154081]; MRPL20 (IntAct) [PMID 14681455, 25609543, 28154081]; MRPL22 (IntAct) [PMID 14681455, 25609543, 28154081]; MRPL23 (IntAct) [PMID 14681455, 25609543, 28154081]; MRPL24 (IntAct) [PMID 14681455, 25609543, 28154081]; MRPL27 (IntAct) [PMID 14681455, 25609543, 28154081]; MRPL28 (IntAct) [PMID 14681455, 25609543, 28154081]; MRPL3 (IntAct) [PMID 14681455, 25609543, 28154081]; MRPL32 (IntAct) [PMID 14681455, 25609543, 28154081]; MRPL33 (IntAct) [PMID 14681455, 25609543, 28154081]; MRPL36 (IntAct) [PMID 14681455, 25609543, 28154081]; MRPL37 (IntAct) [PMID 14681455, 25609543, 28154081]; MRPL38 (IntAct) [PMID 14681455, 25609543, 28154081]; MRPL39 (IntAct) [PMID 14681455, 25609543, 28154081]; MRPL4 (IntAct) [PMID 14681455, 25609543, 28154081]; MRPL40 (IntAct) [PMID 14681455, 25609543, 28154081]; MRPL44 (IntAct) [PMID 14681455, 25609543, 28154081]; MRPL49 (IntAct) [PMID 14681455, 25609543, 28154081].
MRPL35 is in a complex with MRPL50 (IntAct) [PMID 14681455, 25609543, 28154081]; MRPL51 (IntAct) [PMID 14681455, 25609543, 28154081]; MRPL9 (IntAct) [PMID 14681455, 25609543, 28154081].